Organism: Homo sapiens
Source: Enrichr library Elsevier Pathway Collection
Set type: genes taking part in a curated pathway
Resource: http://www.transgene.ru/disease-pathways/

Genes (40):
SRC MAP3K11 GRB2 MMP3 CDC42 TRADD MAPK3 SOS1 MAPK14 MAP2K4 MAP3K5 MAP2K1 SMAD4 MMP9 TNF MAPK1 SP1 PDGFC TRAF2 TNFRSF1A SHC1 MAP2K3 FOS MAP3K7 VAV2
SMAD3 DAXX TGFB1 PDGFB JUN MMP12 FN1 PDGFRA MYC MAP3K1 MAP2K6 MMP2 SMAD2 TGFBR2 TGFBR1

Set: Interstitial Fibroblasts in Pyelonephritis
